5'-(N(7)-methylguanosine 5'-triphospho)-[mRNA] hydrolase activity
Xenopus laevis, Gene Ontology annotations

Catalysis of the reaction: a 5'-end (N7-methyl 5'-triphosphoguanosine)-ribonucleoside in mRNA + H2O = a 5'-end phospho-ribonucleoside in mRNA + N7-methyl-GDP + H+.

Identifier: GO:0140933
Synonyms: m(7)GpppN-mRNA hydrolase activity
Parent terms: is a pyrophosphatase activity
Aspect: molecular function
Evidence codes: IDA direct assay; IEA electronic annotation; ISS sequence or structural similarity

Genes annotated directly (2):
- nudt16.L (nudix hydrolase 16 L homeolog): enables, IDA PMID:15053875; IDA PMID:17567574; IDA PMID:18820299; IEA; 1 more
- nudt17.L (nudix hydrolase 17 L homeolog): enables, IEA; ISS

Genes annotated directly: enables, IEA (6):
dcp1a.L, dcp1a.S, dcp1b.L, dcp1b.S, dcp2.L, dcp2.S
